# traversing start control point of mitotic cell cycle

Organism: Macaca mulatta
Source: Gene Ontology annotations
Aspect: biological process
Evidence codes: IBA biological aspect of ancestor

A cell cycle process by which a cell commits to entering S phase via a positive feedback mechanism between the regulation of transcription and G1 CDK activity.

Genes annotated directly (1):
- MTBP (MDM2 binding protein): involved in, IBA

Identifier: GO:0007089
Parent terms: is a positive regulation of G1/S transition of mitotic cell cycle
